calcium:proton antiporter activity
Canis lupus familiaris, Gene Ontology annotations

Enables the transfer of a solute or solutes from one side of a membrane to the other according to the reaction: Ca2+(in) + H+(out) = Ca2+(out) + H+(in).

Identifier: GO:0015369
Synonyms: calcium:hydrogen antiporter activity
Parent terms: is a calcium:monoatomic cation antiporter activity; is a metal cation:proton antiporter activity
Aspect: molecular function
Evidence codes: IBA biological aspect of ancestor; IEA electronic annotation

Genes annotated directly (2):
- GHITM (growth hormone inducible transmembrane protein): enables, IEA
- LETM1 (leucine zipper and EF-hand containing transmembrane protein 1): enables, IBA; IEA
